Gene list: regulation of catecholamine secretion
Species: Homo sapiens
Database: Harmonizome dataset GO Biological Process Annotations 2023
Description: Any process that modulates the frequency, rate or extent of the regulated release of catecholamines. (Gene Ontology, GO_0050433)
Link: http://amigo.geneontology.org/amigo/term/GO_0050433
Set type: biological process
Association: gene-biological process associations from curated gene annotations
Measurement: association by literature curation

Genes (28):
SYT8, STX1A, CHGA, DTNBP1, SYT11, SYT2, HRH3, SYT5, SYT15, SYT1, FFAR3, SNCA, SYT10, SYT6, SYT7, SYT17, KCNA2, SYT9, CHRNB2, SYT3, KCNB1, SYT13, DRD3, FGF20, CHRNA4,
PRKN, GRK2, SYT4
